glyoxalase III activity
Candida parapsilosis CDC317, Gene Ontology annotations

Catalysis of the reaction: methylglyoxal + H2O = D-lactate.

Identifier: GO:0019172
Synonyms: (R)-lactate hydro-lyase; D-lactate dehydratase
Parent terms: is a hydro-lyase activity
Aspect: molecular function
Evidence codes: IEA electronic annotation

Genes annotated directly (2):
- CPAR2_400420 (uncharacterized protein): enables, IEA
- CPAR2_400560 (uncharacterized protein): enables, IEA
